# PD229500

Organism: Homo sapiens
Source: Probes & Drugs

Targets (5):
- HSD17B10 (hydroxysteroid 17-beta dehydrogenase 10): biochemical pActivity 6.0
- IMPA1 (inositol monophosphatase 1): biochemical pActivity 5.3
- LMNA (lamin A/C): biochemical pActivity 5.4
- NPSR1 (neuropeptide S receptor 1): biochemical pActivity 5.0
- TSHR (thyroid stimulating hormone receptor): biochemical pActivity 4.8
